Therapeutic Target Database, clinical trial target

Drugs by highest clinical status
Phase 2: NEUROPEPTIDE-Y (inhibitor)
Discontinued in Phase 2: H-409/22 (antagonist)
Preclinical: PD-160170 (antagonist); GI-264879A (antagonist)
Terminated: SR 120819A (antagonist); BIBP 3226 (antagonist)
Investigative: BMS-245782 (inhibitor); NPY-1 antagonist (antagonist); J-104870 (antagonist); BMS-189323 (inhibitor); BMS-193885 (antagonist); BIBO3304 (antagonist); AcPYY(22-36) (inhibitor); [Cys-Trp-Arg-Nva-Arg-Tyr-NH2]2 (inhibitor); LRHYLNLLTRQRY-NH2 (inhibitor); S-25585 (antagonist); [125I]GR231118 (antagonist); S-19528 (antagonist); PYY(22-36) (inhibitor); H-[Trp-Arg-Nva-Arg-Tyr]3-NH2 (inhibitor); Sub[-Trp-Arg-Nva-Arg-Tyr-NH2]2 (inhibitor); Pim[-Trp-Arg-Nva-Arg-Tyr-NH2]2 (inhibitor); Sub[-Tyr-Arg-Leu-Arg-Tyr-NH2]2 (inhibitor); H-[Trp-Arg-Nva-Arg-Tyr]2-NH2 (inhibitor); Adp[-Trp-Arg-Nva-Arg-Tyr-NH2]2 (inhibitor); 4-(4-butylpiperidin-1-yl)-1-o-tolylbutan-1-one (inhibitor)

Function: Receptor for neuropeptide Y and peptide YY. The rank order of affinity of this receptor for pancreatic polypeptides is NPY > [Pro-34] PYY, PYY and [Leu-31, Pro-34] NPY > NPY (2-36) > [Ile-31, Gln-34] PP and PYY (3-36) > PP > NPY free acid.
Class: GPCR rhodopsin
Synonyms: Neuropeptide Y-Y1 receptor; Neuropeptide Y receptor Y1; Neuropeptide Y Y(1) receptor; NPY1R; NPY1-R
Gene: NPY1R
Target: Neuropeptide Y receptor type 1 (NPY1R)
